Organism: Sus scrofa
Source: Gene Ontology annotations
Aspect: biological process
Evidence codes: IBA biological aspect of ancestor; IEA electronic annotation

Genes annotated directly (2):
- FLVCR1: involved in, IBA; IEA
- FLVCR2: involved in, IBA

GO term: heme export
The directed movement of heme out of a cell or organelle.
Identifier: GO:0097037
Parent terms: is a heme transport
